# sensillum

Organism: Caenorhabditis elegans
Source: WormEnrichr library Anatomy GeneRIF
Set type: genes linked to the term through PubMed papers that mention both

Genes (15):
- ced-10 (Ras-related protein ced-10)
- dop-2 (Dopamine receptor 2)
- hlh-17 (Helix-loop-helix protein 17)
- lin-2 (Protein lin-2)
- mab-5 (Homeobox protein mab-5)
- mks-3 (Meckelin)
- nphp-4 (uncharacterized protein)
- osm-1 (Intraflagellar transport protein osm-1)
- pvf-1 (Platelet-derived growth factor (PDGF) family profile domain-containing protein)
- qua-1 (Protein qua-1)
- smp-1 (Sema domain-containing protein;Semaphorin-1A)
- unc-40 (Netrin receptor unc-40)
- unc-6 (Netrin unc-6)
- unc-7 (Innexin;Innexin unc-7)
- vab-3 (Paired box protein 6 homolog)
